microRNA set: Chromosome 20
Species: Gallus gallus
Database: miEAA, miRBase Chromosomes mature

microRNAs (44):
gga-miR-1687-5p gga-miR-499-5p gga-miR-6567-5p gga-miR-499-3p gga-miR-7453-5p gga-miR-6567-3p gga-miR-133a-3p gga-miR-12245-5p gga-miR-124a-3p gga-miR-12243-5p gga-miR-1798-3p gga-miR-1614-3p gga-miR-12243-3p gga-miR-6664-3p gga-miR-1773-5p gga-miR-1388b-5p gga-miR-124a-5p gga-miR-6677-5p gga-miR-12242-5p gga-miR-1558 gga-miR-7453-3p gga-miR-1687-3p gga-miR-6677-3p gga-miR-12242-3p gga-miR-1388a-3p
gga-miR-1388b-3p gga-miR-1648-5p gga-miR-1648-3p gga-miR-6564-3p gga-miR-6564-5p gga-miR-133a-5p gga-miR-1773-3p gga-miR-1a-1-5p gga-miR-6681-5p gga-miR-6674-3p gga-miR-6597-3p gga-miR-1a-3p gga-miR-1746 gga-miR-1388a-5p gga-miR-12244-5p gga-miR-1798-5p gga-miR-1453 gga-miR-1614-5p gga-miR-12245-3p
